Organism: Mus musculus
Source: miEAA, miRWalk GO mature

microRNAs (18):
mmu-miR-24-3p, mmu-miR-30e-5p, mmu-miR-19b-3p, mmu-miR-7b-5p, mmu-miR-466h-5p, mmu-miR-541-5p, mmu-miR-15a-5p, mmu-miR-301b-3p, mmu-miR-149-5p, mmu-miR-25-3p, mmu-miR-324-3p, mmu-miR-223-3p, mmu-miR-181a-5p, mmu-miR-362-5p, mmu-miR-483-3p, mmu-miR-124-3p, mmu-miR-9-5p, mmu-miR-26a-5p

microRNA set: GO0016881 acid amino acid ligase activity
